# Elevated expression in Brain cancer (cell line group)

Organism: Homo sapiens
Source: Human Protein Atlas

Genes (172):
- DIO2: (cancer enhanced, 82.1 nTPM)
- PCDH20: (cancer enhanced, 3.8 nTPM)
- CCN4 (cellular communication network factor 4): (group enriched, 22.9 nTPM)
- PIPOX: (cancer enhanced, 12.2 nTPM)
- ASMT: (group enriched, 2.3 nTPM)
- C1QTNF5: (cancer enhanced, 6.7 nTPM)
- SLC14A1: (cancer enhanced, 35.3 nTPM)
- WFIKKN2: (group enriched, 3.0 nTPM)
- AQP4: (group enriched, 2.5 nTPM)
- FOXF1 (forkhead box F1): (cancer enhanced, 13.6 nTPM)
- SLC13A4: (cancer enhanced, 1.9 nTPM)
- GPM6B: (group enriched, 36.3 nTPM)
- IL36B (interleukin 36 beta): (group enriched, 3.0 nTPM)
- GNB3: (cancer enhanced, 16.7 nTPM)
- SSC5D: (cancer enhanced, 13.1 nTPM)
- TULP1 (TUB like protein 1): (cancer enhanced, 1.0 nTPM)
- GLIS1: (cancer enhanced, 4.3 nTPM)
- TLR4: (cancer enhanced, 11.7 nTPM)
- SIGLEC15: (cancer enhanced, 11.3 nTPM)
- KLRB1: (cancer enhanced, 1.1 nTPM)
- CH25H: (group enriched, 2.7 nTPM)
- SOX3: (group enriched, 8.8 nTPM)
- OTX2: (cancer enhanced, 32.5 nTPM)
- NFASC: (cancer enhanced, 20.2 nTPM)
- ROS1: (cancer enhanced, 5.6 nTPM)
- CDH13: (cancer enhanced, 66.5 nTPM)
- GPM6A: (cancer enhanced, 16.2 nTPM)
- TMEM233: (group enriched, 1.5 nTPM)
- PCOLCE: (cancer enhanced, 209.7 nTPM)
- CA4: (cancer enhanced, 4.3 nTPM)
- POU3F4: (cancer enhanced, 1.6 nTPM)
- INSYN2B: (cancer enhanced, 9.1 nTPM)
- FAP: (cancer enhanced, 27.0 nTPM)
- DMRTA2: (cancer enhanced, 5.2 nTPM)
- KCTD4: (cancer enhanced, 2.9 nTPM)
- LCTL: (cancer enhanced, 5.6 nTPM)
- COL6A3: (cancer enhanced, 441.4 nTPM)
- PTGFR: (cancer enhanced, 6.9 nTPM)
- AIPL1 (AIP like 1 HSP90 co-chaperone): (cancer enhanced, 4.3 nTPM)
- NIM1K: (cancer enhanced, 1.7 nTPM)
- LRRC17: (cancer enhanced, 51.0 nTPM)
- TMEM244: (cancer enriched, 4.3 nTPM)
- PDE1C: (cancer enhanced, 48.4 nTPM)
- TACR1: (group enriched, 2.9 nTPM)
- KRTAP1-5: (cancer enhanced, 2.0 nTPM)
- TMEM158: (cancer enhanced, 58.8 nTPM)
- COL8A1: (cancer enhanced, 91.3 nTPM)
- MYLK: (cancer enhanced, 92.9 nTPM)
- TCEAL7: (group enriched, 16.8 nTPM)
- GRM6: (cancer enriched, 1.2 nTPM)
- IGFBP5: (cancer enhanced, 337.9 nTPM)
- IMPG2: (group enriched, 2.3 nTPM)
- CACNA1C: (cancer enhanced, 3.9 nTPM)
- ANGPTL2: (cancer enhanced, 24.6 nTPM)
- RPRM: (cancer enhanced, 8.7 nTPM)
- CACNA1A: (cancer enhanced, 5.2 nTPM)
- SCN4B: (cancer enhanced, 2.1 nTPM)
- CNR1: (group enriched, 9.9 nTPM)
- RTL3: (cancer enhanced, 1.2 nTPM)
- XAGE3: (group enriched, 6.0 nTPM)
- EZHIP: (group enriched, 1.0 nTPM)
- COL1A2: (cancer enhanced, 1425.0 nTPM)
- ADAMTSL1: (cancer enhanced, 15.5 nTPM)
- ELSPBP1: (cancer enriched, 3.3 nTPM)
- COL5A3: (cancer enhanced, 9.2 nTPM)
- GUCA1A (guanylate cyclase activator 1A): (cancer enhanced, 1.7 nTPM)
- PRSS35: (group enriched, 15.4 nTPM)
- CHI3L1: (group enriched, 202.6 nTPM)
- TNFSF4: (cancer enhanced, 9.2 nTPM)
- CGB3: (cancer enhanced, 4.0 nTPM)
- NTRK3: (cancer enhanced, 7.1 nTPM)
- PMP22: (group enriched, 135.3 nTPM)
- LBP: (group enriched, 6.7 nTPM)
- ECM2: (cancer enhanced, 2.9 nTPM)
- COL6A1: (cancer enhanced, 520.5 nTPM)
- GLI1: (group enriched, 7.8 nTPM)
- THY1: (cancer enhanced, 459.1 nTPM)
- HCN2: (cancer enhanced, 13.4 nTPM)
- FAM20C: (cancer enhanced, 50.0 nTPM)
- EN1: (cancer enhanced, 6.7 nTPM)
- IL17B: (cancer enriched, 11.6 nTPM)
- PCDHB7 (protocadherin beta 7): (cancer enhanced, 3.9 nTPM)
- LAYN: (cancer enhanced, 75.5 nTPM)
- SFRP4: (cancer enhanced, 8.9 nTPM)
- GABRQ: (cancer enhanced, 7.3 nTPM)
- C1orf94: (cancer enhanced, 1.8 nTPM)
- BGN: (cancer enhanced, 147.9 nTPM)
- CSMD2: (cancer enriched, 3.9 nTPM)
- COL14A1: (group enriched, 24.1 nTPM)
- MMP3: (group enriched, 71.9 nTPM)
- ASPN: (cancer enhanced, 1.0 nTPM)
- COL5A1: (cancer enhanced, 229.7 nTPM)
- GSX2: (cancer enhanced, 1.2 nTPM)
- COL6A2: (cancer enhanced, 574.1 nTPM)
- IRX1: (cancer enhanced, 5.1 nTPM)
- KIRREL3: (cancer enhanced, 6.9 nTPM)
- SCUBE3: (cancer enhanced, 11.1 nTPM)
- CPA6: (cancer enhanced, 1.5 nTPM)
- PCDHGC5 (protocadherin gamma subfamily C, 5): (cancer enhanced, 4.4 nTPM)
- TMEM119: (cancer enhanced, 26.1 nTPM)
- COLEC12: (cancer enhanced, 9.1 nTPM)
- NDP (norrin cystine knot growth factor NDP): (cancer enriched, 9.5 nTPM)
- CXCL12: (cancer enhanced, 60.3 nTPM)
- MRGPRF: (cancer enhanced, 7.4 nTPM)
- ILDR2: (cancer enhanced, 4.6 nTPM)
- SPARC: (cancer enhanced, 2731.8 nTPM)
- DPT: (cancer enhanced, 3.0 nTPM)
- LRRC15: (cancer enhanced, 17.0 nTPM)
- TBR1: (cancer enhanced, 2.9 nTPM)
- SFRP2: (cancer enhanced, 25.0 nTPM)
- NEUROG1: (cancer enriched, 2.2 nTPM)
- FBN1: (cancer enhanced, 71.3 nTPM)
- FAM180A: (cancer enhanced, 8.8 nTPM)
- EDIL3 (EGF like and discoidin domains 3): (cancer enhanced, 114.3 nTPM)
- SCRG1: (cancer enhanced, 2.0 nTPM)
- A2M: (cancer enhanced, 48.1 nTPM)
- NTM: (cancer enhanced, 21.9 nTPM)
- APOC2: (cancer enhanced, 55.3 nTPM)
- SLC1A7: (cancer enhanced, 4.1 nTPM)
- ACTG2: (cancer enhanced, 108.5 nTPM)
- TRPM3: (cancer enhanced, 5.1 nTPM)
- PDE6H: (cancer enhanced, 2.7 nTPM)
- GFPT2: (cancer enhanced, 39.9 nTPM)
- MPP4: (cancer enhanced, 7.8 nTPM)
- TENM2: (cancer enhanced, 25.6 nTPM)
- GDF5: (cancer enhanced, 12.4 nTPM)
- CDH4 (cadherin 4): (cancer enhanced, 9.6 nTPM)
- KIAA1755: (group enriched, 18.2 nTPM)
- DKK3: (cancer enhanced, 311.7 nTPM)
- AMPH: (cancer enhanced, 16.7 nTPM)
- ADGRG7: (cancer enhanced, 1.3 nTPM)
- LHX3 (LIM homeobox 3): (cancer enhanced, 2.3 nTPM)
- GRIA3: (group enriched, 2.9 nTPM)
- PRELP: (cancer enhanced, 3.8 nTPM)
- ELN: (group enriched, 62.6 nTPM)
- WNT5A: (cancer enhanced, 91.1 nTPM)
- TH: (group enriched, 28.9 nTPM)
- DOK5: (cancer enhanced, 8.1 nTPM)
- CRHBP: (cancer enriched, 12.3 nTPM)
- C1R: (cancer enhanced, 73.9 nTPM)
- VCX3A: (cancer enhanced, 28.1 nTPM)
- PCDH18: (cancer enhanced, 22.0 nTPM)
- MMP19: (cancer enhanced, 3.9 nTPM)
- GFAP: (cancer enriched, 164.4 nTPM)
- PLPPR4: (group enriched, 6.8 nTPM)
- SLC47A2: (cancer enhanced, 3.9 nTPM)
- AKAP3: (group enriched, 5.7 nTPM)
- MPZ: (group enriched, 17.5 nTPM)
- DIRAS3: (group enriched, 37.8 nTPM)
- PTN: (cancer enhanced, 134.7 nTPM)
- IFITM10: (cancer enhanced, 4.3 nTPM)
- FLG: (group enriched, 17.0 nTPM)
- COL1A1: (cancer enhanced, 1387.0 nTPM)
- ADAM12: (cancer enhanced, 41.1 nTPM)
- SHC4: (group enriched, 5.9 nTPM)
- NR2E1: (cancer enhanced, 2.5 nTPM)
- FAM9A: (cancer enhanced, 1.2 nTPM)
- ADCY8: (cancer enhanced, 2.2 nTPM)
- COL8A2: (cancer enhanced, 4.5 nTPM)
- HSPB7: (cancer enhanced, 8.8 nTPM)
- ATP13A5: (cancer enhanced, 1.6 nTPM)
- RHOJ: (cancer enhanced, 20.2 nTPM)
- CRX: (cancer enhanced, 1.2 nTPM)
- PRRX1: (cancer enhanced, 53.8 nTPM)
- LOXL1: (cancer enhanced, 89.2 nTPM)
- IL13RA2: (cancer enhanced, 77.2 nTPM)
- ACKR1: (group enriched, 1.7 nTPM)
- PCDHB9: (cancer enhanced, 4.4 nTPM)
- SPOCD1: (cancer enhanced, 31.3 nTPM)
- FOXG1 (forkhead box G1): (cancer enhanced, 24.6 nTPM)
- LOX: (cancer enhanced, 80.9 nTPM)
- NGF: (cancer enhanced, 18.9 nTPM)
